Organism: Mus musculus
Source: Rat Genome Database disease ontology annotations
Evidence codes: IAGP association of genotype and phenotype; ISO sequence orthology

Genes annotated directly (3):
- Cacna1s (calcium channel, voltage-dependent, L type, alpha 1S subunit): IAGP from MouseDO; ISO from ClinVar PMID:10590402; ISO from CTD PMID:11912116; 1 more
- Kcne3 (potassium voltage-gated channel, Isk-related subfamily, gene 3): ISO PMID:11207363
- Scn4a (sodium channel, voltage-gated, type IV, alpha): IAGP from MouseDO; ISO from ClinVar PMID:10534266; ISO from CTD PMID:11912116

Further genes annotated to more specific terms (4):
Clcn1, H2-M2, H2-Q4, Slc25a26

Disease: hypokalemic periodic paralysis
An autosomal dominant familial disorder characterized by recurrent episodes of skeletal muscle weakness associated with falls in serum potassium levels. The condition usually presents in the first or second decade of life with attacks of trunk and leg paresis during sleep or shortly after awakening. Symptoms may persist for hours to days and generally are precipitated by exercise or a meal high in carbohydrates. (Adams et al., Principles of Neurology, 6th ed, p1483)
Identifier: DOID:14452
Synonyms: familial hypokalemic periodic paralysis; familial periodic paralysis; HOKPP; HYPOKPP; HYPOPP; Periodic Paralysis- Hypokalemics
Parent terms: is a familial periodic paralysis
Child terms with annotated genes: Hypokalemic Periodic Paralysis, Type 2 (1); Hypokalemic Periodic Paralysis, Type 1 (4); Thyrotoxic Periodic Paralysis (3)
